Organism: Mus musculus
Source: MSigDB 2026.2.Mm, GO molecular function

Members (6):
Cyc1, Cyp1a1, mt-Cytb, Nqo2, Uqcrfs1, Uqcrh

Gene list: GOMF_OXIDOREDUCTASE_ACTIVITY_ACTING_ON_DIPHENOLS_AND_RELATED_SUBSTANCES_AS_DONORS
oxidoreductase activity, acting on diphenols and related substances as donors
Exact source: GO:0016679
